Organism: Rattus norvegicus
Source: miEAA, GO Annotations indirect mature

microRNAs (5):
rno-miR-1-3p, rno-miR-15b-5p, rno-miR-16-5p, rno-miR-30a-5p, rno-miR-34a-5p

microRNA set: regulation of autophagy (GO:0010506)
